Recurrent Pneumonia
Homo sapiens, Harmonizome dataset DisGeNET Gene-Disease Associations

An increased susceptibility to pneumonia as manifested by a history of recurrent episodes of pneumonia. (Human Phenotype Ontology, HP_0006532)

Link: https://www.disgenet.org/browser/0/1/0/C0694550
Set type: disease
Association: gene-disease associations curated from genetic association studies
Measurement: genetic association by data aggregation from genome-wide association and other genetic association studies

Genes (60):
IGLL1, CXCR4, USB1, CD3D, NBN, EGFR, CYBB, ORC6, KCNJ6, BTK, TBCD, P4HTM, PLG, SMARCD2, CD3E, CFTR, CD247, SETBP1, RNF168, TNFRSF13B, TGFB1, COL11A2, DNAH11, TNFRSF11A, CNTNAP1,
ALMS1, JAK3, TMEM94, MASP2, POLA1, NKX2-1, STAT3, FCGR2A, CYBA, CR2, NCF1, PGM3, NFKB2, PTCH1, CFAP410, TNFRSF13C, LEP, NOTCH3, FMO3, PEPD, BLNK, GNPTAB, NCF2, DDR2, ICOS,
CD79B, MIPEP, MTHFD1, CD19, RAC1, ODAD1, ADA, DRC4, PLOD1, TK2
